GO term: new growing cell tip
Species: Mus musculus
Database: Gene Ontology annotations
Description: A cell tip that was newly formed at the last cell division, and that has started to grow after the cell has activated bipolar cell growth (i.e. in which new end take-off, NETO, has taken place). New end take-off is when monopolar cells initiate bipolar growth.
Identifier: GO:0035841
Synonyms: new cell tip after activation of bipolar cell growth; post-NETO new cell end; post-NETO new cell tip; post-new end take-off new cell tip
Parent terms: is a growing cell tip
Aspect: cellular component
Evidence codes: IDA direct assay

Genes annotated directly (2):
- Grm6 (glutamate receptor, metabotropic 6): located in, IDA PMID:19966281
- Trpm1 (transient receptor potential cation channel, subfamily M, member 1): located in, IDA (part of ON-bipolar cell) PMID:19966281
